Organism: Homo sapiens
Source: Harmonizome dataset HMDB Metabolites of Enzymes
Set type: metabolite
Association: protein-metabolite associations by manual literature curation
Measurement: association by literature curation

Genes (34):
- APOA1 (apolipoprotein A1)
- APOA4 (apolipoprotein A4)
- APOA5 (apolipoprotein A5)
- APOB (apolipoprotein B)
- APOC3 (apolipoprotein C3)
- APOE (apolipoprotein E)
- CD36 (CD36 molecule (CD36 blood group))
- CEL (carboxyl ester lipase)
- CES1 (carboxylesterase 1)
- CETP (cholesteryl ester transfer protein)
- CPT1A (carnitine palmitoyltransferase 1A)
- CPT1B (carnitine palmitoyltransferase 1B)
- CPT2 (carnitine palmitoyltransferase 2)
- DGAT1 (diacylglycerol O-acyltransferase 1)
- DGAT2 (diacylglycerol O-acyltransferase 2)
- LIPA (lipase A, lysosomal acid type)
- LIPC (lipase C, hepatic type)
- LIPE (lipase E, hormone sensitive type)
- LIPF (lipase F, gastric type)
- LIPG (lipase G, endothelial type)
- LPL (lipoprotein lipase)
- MGLL (monoglyceride lipase)
- MOGAT1 (monoacylglycerol O-acyltransferase 1)
- MOGAT2 (monoacylglycerol O-acyltransferase 2)
- MOGAT3 (monoacylglycerol O-acyltransferase 3)
- MTTP (microsomal triglyceride transfer protein)
- P4HB (prolyl 4-hydroxylase subunit beta)
- PLB1 (phospholipase B1)
- PNLIP (pancreatic lipase)
- PNLIPRP1 (pancreatic lipase related protein 1)
- PNLIPRP2 (pancreatic lipase related protein 2 (gene/pseudogene))
- PNPLA3 (patatin like domain 3, 1-acylglycerol-3-phosphate O-acyltransferase)
- PNPLA4 (patatin like domain 4, phospholipase and triacylglycerol lipase)
- SLC27A1 (solute carrier family 27 member 1)

Gene list: TG(20:1(11Z)/22:5(4Z,7Z,10Z,13Z,16Z)/22:4(7Z,10Z,13Z,16Z))
Link: http://www.hmdb.ca/metabolites/HMDB50728
